# ICD10:Q870

Organism: Homo sapiens
Source: DISEASES (Jensen lab), knowledge channel; confidence from 1 to 5

Genes annotated directly: confidence 5, MedlinePlus (6):
FGFR1 FGFR2 GLI3 MEGF8 RAB23 TWIST1
